Organism: Homo sapiens
Source: miEAA, HMDD precursor

microRNAs (5):
- hsa-mir-130b
- hsa-mir-134
- hsa-mir-424
- hsa-mir-510
- hsa-mir-574

microRNA set: Fragile X Syndrome
